cell projection membrane
Danio rerio, Gene Ontology annotations

The portion of the plasma membrane surrounding a plasma membrane bounded cell surface projection.

Identifier: GO:0031253
Parent terms: is a plasma membrane region; part of plasma membrane bounded cell projection
Child terms with annotated genes: lamellipodium membrane (8); pseudopodium membrane (2); brush border membrane (6); filopodium membrane (8); microvillus membrane (3); ruffle membrane (24); neuron projection membrane (22); muscle cell projection membrane (2); ciliary membrane (26)
Aspect: cellular component
Evidence codes: IBA biological aspect of ancestor

Genes annotated directly (1):
- fscn1b (fascin actin-bundling protein 1b): is active in, IBA

Further genes annotated to more specific terms (91):
- adcy3a (adenylate cyclase 3a)
- adcy3b (adenylate cyclase 3b)
- adgrv1 (adhesion G protein-coupled receptor V1)
- aif1l (allograft inflammatory factor 1 like)
- antxr1a (ANTXR cell adhesion molecule 1a)
- antxr1b (ANTXR cell adhesion molecule 1b)
- antxr1c (ANTXR cell adhesion molecule 1c)
- antxr1d (ANTXR cell adhesion molecule 1d)
- arl13a (ARF like GTPase 13A)
- arl13b (ARF like GTPase 13B)
- arl6 (ARF like GTPase 6)
- atp6ap2 (ATPase H+ transporting accessory protein 2)
- bbip1 (BBSome interacting protein 1)
- bbs2 (Bardet-Biedl syndrome 2)
- bbs4 (Bardet-Biedl syndrome 4)
- bbs5 (Bardet-Biedl syndrome 5)
- clasp2 (cytoplasmic linker associated protein 2)
- coro1ca (coronin 1Ca)
- cybrd1 (cytochrome b reductase 1)
- dagla (diacylglycerol lipase, alpha)
- drd1a (dopamine receptor D1a)
- drd5a (dopamine receptor D5a)
- eps8l1b (EPS8 signaling adaptor L1b)
- eps8l3a (EPS8 signaling adaptor L3a)
- eps8l3b (EPS8 signaling adaptor L3b)
- fap (fibroblast activation protein, alpha)
- fermt2 (FERM domain containing kindlin 2)
- gabra1 (gamma-aminobutyric acid type A receptor subunit alpha1)
- gabra2a (gamma-aminobutyric acid type A receptor subunit alpha2a)
- gabra5 (gamma-aminobutyric acid type A receptor subunit alpha5)
- gabra6a (gamma-aminobutyric acid type A receptor subunit alpha6a)
- gabra6b (gamma-aminobutyric acid type A receptor subunit alpha6b)
- gabrg1 (gamma-aminobutyric acid type A receptor subunit gamma1)
- gap43 (growth associated protein 43)
- gna12b
- gper1 (G protein-coupled estrogen receptor 1)
- gpr161a (G protein-coupled receptor 161a)
- gucy2d (guanylate cyclase 2D, retinal)
- itgb1a (integrin subunit beta 1a)
- kcnc1b (potassium voltage-gated channel subfamily C member 1b)
- kcnc3b (potassium voltage-gated channel subfamily C member 3b)
- lamp5 (lysosome associated membrane protein 5)
- lcp1 (lymphocyte cytosolic protein 1 (L-plastin))
- mc4r (melanocortin 4 receptor)
- micall2b (mical-like 2b)
- mosmoa (modulator of smoothened a)
- mosmob (modulator of smoothened b)
- mtmr9 (myotubularin related protein 9)
- myo1ca (myosin Ic, paralog a)
- myo1cb (myosin Ic, paralog b)
- myo1ha (myosin IHa)
- myo6a (myosin VIa)
- myo6b (myosin VIb)
- nckap1 (NCK-associated protein 1)
- pacsin1a (protein kinase C and casein kinase substrate in neurons 1a)
- pacsin1b (protein kinase C and casein kinase substrate in neurons 1b)
- pacsin2 (protein kinase C and casein kinase substrate in neurons 2)
- palm1a (paralemmin 1a)
- palm1b (paralemmin 1b)
- pde6a (phosphodiesterase 6A, cGMP-specific, rod, alpha)
- plekho1a (pleckstrin homology domain containing O1a)
- plekho1b (pleckstrin homology domain containing O1b)
- prom1a (prominin 1a)
- prom1b (prominin 1 b)
- psd2 (pleckstrin and Sec7 domain containing 2)
- psd3l (pleckstrin and Sec7 domain containing 3, like)
- psda (pleckstrin and Sec7 domain containing a)
- ptch2 (patched 2)
- rab11al (RAB11a, member RAS oncogene family, like)
- rab25a (RAB25, member RAS oncogene family a)
- ripor2 (RHO family interacting cell polarization regulator 2)
- septin2 (septin 2)
- sh3yl1 (SH3 and SYLF domain containing 1)
- shisa7a (shisa family member 7a)
- shisa7b (shisa family member 7)
- shisa9a (shisa family member 9a)
- shisa9b (shisa family member 9b)
- si:ch73-334d15.4 (si:ch73-334d15.4)
- si:dkey-177p2.18 (si:dkey-177p2.18)
- slc3a1 (solute carrier family 3 member 1)
- slc60a2b (solute carrier family 60 member 2b)
- slc6a19a.2 (solute carrier family 6 member 19a, tandem duplicate 2)
- slc7a11 (solute carrier family 7 member 11)
- smo (smoothened, frizzled class receptor)
- snap29 (synaptosome associated protein 29)
- them4 (thioesterase superfamily member 4)
- tmem17 (transmembrane protein 17)
- tmem231 (transmembrane protein 231)
- vaspb (vasodilator stimulated phosphoprotein b)
- zgc:112294 (zgc:112294)
- zgc:63587 (zgc:63587)
